Organism: Danio rerio
Source: Gene Ontology annotations
Aspect: biological process
Evidence codes: IBA biological aspect of ancestor; IEA electronic annotation

Genes annotated directly (2):
- nkd1 (NKD inhibitor of WNT signaling pathway 1): involved in, IEA
- ppp2r3a (protein phosphatase 2, regulatory subunit B'', alpha): involved in, IBA

GO term: regulation of cell migration involved in somitogenic axis elongation
Any process that modulates the frequency, rate, or extent of the controlled self-propelled movement of a cell that contributes to somitogenic axis elongation.
Identifier: GO:0090249
Parent terms: is a regulation of cell migration
Regulates: regulates cell migration involved in somitogenic axis elongation
